Organism: Mus musculus
Source: miEAA, GO Annotations indirect mature

microRNAs (38):
- mmu-miR-466d-5p
- mmu-miR-3064-5p
- mmu-miR-466a-5p
- mmu-miR-1187
- mmu-miR-5135
- mmu-miR-709
- mmu-miR-466k
- mmu-miR-188-3p
- mmu-miR-466i-5p
- mmu-miR-381-3p
- mmu-miR-3057-3p
- mmu-miR-10a-5p
- mmu-miR-3103-3p
- mmu-miR-759
- mmu-miR-292a-5p
- mmu-miR-466e-5p
- mmu-miR-3082-5p
- mmu-miR-3085-3p
- mmu-miR-706
- mmu-miR-338-3p
- mmu-miR-212-5p
- mmu-miR-539-3p
- mmu-miR-5113
- mmu-miR-466l-5p
- mmu-miR-495-3p
- mmu-miR-10b-5p
- mmu-miR-703
- mmu-miR-155-5p
- mmu-miR-298-5p
- mmu-miR-466p-5p
- mmu-miR-5110
- mmu-miR-339-5p
- mmu-miR-186-5p
- mmu-miR-1192
- mmu-miR-139-5p
- mmu-miR-691
- mmu-miR-669f-3p
- mmu-miR-290a-5p

microRNA set: cyclin-dependent protein kinase activating kinase holoenzyme complex (GO:0019907)
